Organism: Homo sapiens
Source: Harmonizome dataset PFOCR Pathway Figure Associations 2023
Set type: pathway

Genes (8):
- TBK1 (TANK binding kinase 1)
- TRAF3 (TNF receptor associated factor 3)
- TYK2 (tyrosine kinase 2)
- JAK1 (Janus kinase 1)
- STAT2 (signal transducer and activator of transcription 2)
- IRF9 (interferon regulatory factor 9)
- STAT1 (signal transducer and activator of transcription 1)
- IRF3 (interferon regulatory factor 3)

Gene list: PMC2757293__F2
Innate immune evasion by hepatitis C virus and West Nile virus (Pathway Figure Optical Character Recognition, )
Study: PMC2757293
Link: https://pfocr.wikipathways.org/figures/PMC2757293__F2.html
